Organism: Homo sapiens
Source: Harmonizome dataset TISSUES Curated Tissue Protein Expression Evidence Scores
Set type: tissue
Association: protein-tissue associations by integrating evidence from manual literature curation
Measurement: association by literature curation

Genes (614):
NTM, DMTN, LRP2BP, SGSM3, ZNF664, CACNB4, PLEKHB1, CCN3, PPIH, USP12, KIF22, PDP1, AGPAT5, FLI1, SEPTIN3, DAPK1, AAGAB, PRAG1, NUDT12, NSG2, DRC8, BRINP3, IFNGR1, SIRT5, SLC35E3,
LCP1, PDE8B, SMN1, PLEKHA5, SLF1, UBP1, B3GALT2, ATOH8, CCNL2, SIAE, TAX1BP1, SGIP1, PYCR3, SPIN1, MITD1, PRAF2, MAMLD1, PARP9, MAD1L1, PLCD3, ELP5, SCN3B, PAK6, MRTFB, CPE,
RAB14, WDR36, PPME1, AIF1L, NFIB, L3MBTL2, VPS8, ING2, CRTC1, CRELD1, SVOP, PDIA6, MIB1, CA10, LHFPL6, ADGRV1, DBNDD1, SYT1, NRCAM, ACTR3B, NSD2, CPEB4, TMEM220, MTURN, ITGA6,
CCT2, GPI, RXRA, SASS6, AFTPH, MKKS, MAPK9, SYNGAP1, GNG7, MYO18A, RHOT1, COPB1, TMTC3, FN1, NDNF, FXYD6, MPP1, KALRN, ATXN7L3, ALDH6A1, ARHGAP21, PNPLA8, PCNX4, IFIT5, ASIC2,
SPHKAP, USP16, HMGN4, MEIS3, CHID1, ATP13A4, BTBD7, KCNE4, MPDZ, RUFY2, FLYWCH1, ADCY2, FRAS1, BTD, WWTR1, PCDH9, PHC3, TMEM41B, DDB1, PIAS1, CYFIP2, STRIP1, LOXL1, DRD5, RAB24,
BLTP2, ELP3, GSDME, PELI3, KLF10, ZNF826P, USP34, SYT11, ADAR, SLC4A10, CHRFAM7A, MYO16, LHFPL5, DPF1, FOXJ3, DDX17, STOX1, CINP, CAMKK1, NT5DC1, RNF207, SLC26A4, SEMA4F, ZNF649, PPM1K,
FAM171B, TDRD7, PDPR, CELF6, NARS1, AMZ2, ZC3H12B, PGPEP1, RSPO3, STYK1, PI4KAP2, PI4K2A, BLMH, VWA8, TACO1, MAP9, CADM4, GARNL3, TMEM130, PTER, MBD6, SYVN1, SHOC2, HSP90AB1, BRF2,
ITM2C, SLC22A15, TTC8, RBBP6, CCDC3, PDYN, STK25, SNTG1, RNF13, RAB6B, PPP3CA, ZNF662, WWC3, ETV4, TMEM128, EPB41L1, BRSK2, ARFGAP2, SAMD9L, JMJD1C, RPF1, PAPLN, CALB1, PPP4R3B, MRAP2,
ENTPD6, TMEFF1, CHIC1, GOLT1B, PEG3, KCNH6, RAB27B, ATP6V1A, GAPT, ZDHHC9, MAP7D1, ZCCHC9, ZBTB33, SESN2, SUMO1, PLEKHH1, VPS37C, NCOA7, DPYSL5, LHX6, USP54, CD164, NEK4, CORO2B, EPHA4,
PLPPR4, PHF24, GON4L, RHPN2, SNRPF, H2BC18, RRAGD, SLC25A23, WFS1, PRKAR1B, ZMYND11, RTP5, CALD1, SEPTIN2, USP43, MAML2, PTPRR, MIR3187, SLC2A3, RNF170, LGI3, NXPE3, TSPYL2, TIMM44, DNAJA1,
CCSER2, HS6ST2, ZSCAN18, PHF2, ARHGEF28, SH3D19, RBM25, RGS18, AFDN, SMN2, MYBBP1A, NEGR1, KLK7, PREX1, MTMR9, SARAF, TMEM47, PLS3, MAPRE2, GSTM5, GALNT17, HDAC10, SCAMP5, SMC6, MYCT1,
SETX, DNM1L, CNTN1, SPOCK2, STUM, CAMTA2, ARHGEF7, TYW1, ABCA11P, CCAR2, ANKRD28, GPR183, LRRC4C, CNN3, NOL9, JAZF1, RAD52, QTRT1, SEC22C, PTPDC1, PARS2, PDE4DIP, BUD13, STMN4, OTUD6B,
LMBR1, DAOA, ICE1, RPN1, SYT3, SMARCE1, PSD2, CHMP3, MON2, FRMD4A, TVP23A, UNC5B, TSC2, BEGAIN, P2RY13, TYW1B, MLANA, ZFP82, TMEM214, ANKS1B, YIPF1, NEMP1, NQO1, PHIP, TMIE,
TP53BP2, CAMKK2, KIF13B, GTF3C3, RNF20, ATP8A2, ITIH5, ARNT2, ENTREP2, RBM26, HS6ST3, TMEM255A, NEUROD6, SETDB2, GPBP1, MTRF1, ZMIZ2, MBP, GPR142, CYP46A1, TESPA1, SLC25A29, RRM2B, FAM234B, TMEM108,
YAF2, TLK1, DNAJC24, ABLIM2, ALDH1L1, NAPB, HADHA, MAP3K5, CAPZA2, EHD3, HPCAL4, ZMYND8, PPFIA2, BCLAF3, SRPRA, KDSR, NDRG4, CLIC6, TIGD6, C14orf132, THY1, CDK5RAP2, LEF1, LRRC4B, CHRNA7,
SLC3A1, RNF111, RAP2A, FOLH1, FAAP20, CSTPP1, SLC4A8, TMED10, NDUFS3, STXBP6, RNF208, WEE1, SEL1L3, PCDH19, PWWP3B, ANAPC4, SLCO2B1, EMC1, SLCO1C1, RFC5, TLE5, GTPBP10, MEF2A, NTRK2, BCAS1,
IPO9, SLC7A10, CUL9, NUP93, SLC17A7, ANKRD34A, ACAT2, HSPA13, GABRG1, ACSF2, ARPP19, MTHFD1, CNNM3, GAL3ST4, SPIDR, PLCD1, OTUD5, NLK, ADGRA2, GMFB, SLC37A3, LRRC70, FRA10AC1, GPR155, OPCML,
MAP1LC3A, CADM2, UBE2E1, FMNL2, PACSIN1, NAP1L6P, HTR3A, TRPM3, TBC1D2, TENM2, DHX29, DOP1A, PRICKLE4, AGBL4, RSKR, SNAP25, BCORL1, PTPN5, NFASC, INTS3, LINGO1, LRTM2, SEPTIN4, CES5A, PLD6,
ZNF138, GSKIP, ATP10B, HEATR5B, PRDM10, CRHR2, STIM2, IFT22, GK5, KIF6, DCLK2, ZNF354B, ATXN10, NIM1K, NEIL2, TMEM132D, CD99L2, TFE3, PPM1F, CAP2, LSR, ZNF329, NRIP2, EGLN1, EMX2,
NKPD1, OPALIN, DGKH, BTBD10, ZNF600, ARPP21, IFRD1, NWD1, ARL13B, ANXA6, DDX41, NELL1, PHACTR1, NIPA1, PHLPP2, CCDC88A, ASPHD2, TAFA2, HACE1, NELL2, FYTTD1, CSAD, STKLD1, SYP, DDX23,
CDC50A, TNFAIP1, PPP1R9B, NOVA1, ZNF180, DNAH6, RMDN3, ATP6V1B2, BAIAP3, RPS6KC1, PHYHIPL, GEM, ZNF611, SHISA5, COMMD1, KCTD13, ZNF618, TNS3, FRMPD4, EIF2AK1, KIF1A, RGS3, KCNC2, KITLG, PMS2,
LZTS2, WTAP, LYPD6, LMO3, CX3CR1, DEPDC4, ARHGAP36, CADPS, PUM1, MAP1S, MAT2B, LRRN3, ZNF620, EFS, DNER, KLHL9, MTCH2, HSPBP1, TAFA1, PAQR6, MAP7, HAX1, FAM234A, MTMR7, SYBU,
RAP1B, LRRC7, ATOSB, HYDIN, LMCD1, RICTOR, CDIP1, IL34, PIGT, LPCAT1, ZNF506, CLK1, VEZT, EIF3F, IWS1, CARM1, ALDH4A1, TRMT10B, HECTD2, RAPGEF4, SLC30A8, MPP2, UBQLN2, RGL2, SMOX,
SKIDA1, TNRC6B, BEST1, EXT2, FYRD1, ZNF839, KIAA0319L, PCSK2, GABRA2, DNAJA2, PKD1L2, GPR85, KLC4, TMEM132C, SNN, MSL3, CYCS, ABCB8, OLA1, TPK1, CFAP91, NDRG2, SDHC, SLC60A1, EXTL2,
SUSD1, ZDHHC8, SETD3, ZNF710, RGPD8, PRMT9, MFSD8, ATP13A2, NUDT3, KCNAB2, ELOVL7, MOSPD2, FUT8, PEX5L

Gene set: amygdala
The one of the four basal ganglia in each cerebral hemisphere that is part of the limbic system and consists of an almond-shaped mass of gray matter in the anterior extremity of the temporal lobe. (BRENDA Tissue and Enzyme Source Ontology, BTO_0001042)
